AVJ(WBbt:0006822)
Caenorhabditis elegans, WormEnrichr library Anatomic Associations WormBase 2018

Set type: genes associated with an anatomical structure

Genes (22):
add-1 C33A12.4 cam-1 ceh-10 che-7 dkf-2 egl-4 flp-12 glr-1 hlh-34 ida-1 inx-12 inx-18 inx-8 lin-11 rig-1 ser-5 tab-1 unc-103 unc-42 unc-7 unc-9
